Organism: Bos taurus
Source: Gene Ontology annotations
Aspect: biological process
Evidence codes: IEA electronic annotation; ISS sequence or structural similarity

Genes annotated directly (1):
- PTGER4 (prostaglandin E receptor 4): involved in, IEA; ISS

GO term: negative regulation of eosinophil extravasation
Any process that stops, prevents or reduces the frequency, rate or extent of eosinophil extravasation.
Identifier: GO:2000420
Parent terms: is a negative regulation of cellular extravasation; is a negative regulation of eosinophil migration; is a regulation of eosinophil extravasation
Regulates: negatively regulates eosinophil extravasation
